# SIDE OF MEMBRANE

Organism: Homo sapiens
Source: Enrichr library COMPARTMENTS Curated 2025
Set type: proteins located in a subcellular compartment
Resource: https://compartments.jensenlab.org/Search

Genes (527):
NDUFA2, ADA, MICA, PRNP, CCR5, ACKR2, TYK2, ITGA11, JAK2, CD244, SOCS3, GNAT2, FES, FRMD6, ABCG1, IL3RA, CLPTM1, PGM5, BLOC1S1, SNX5, IDE, FCN1, GFRAL, KXD1, VCAM1,
HLA-E, STAC2, TNFRSF13C, RPS28, BTNL2, TNFRSF11A, CD302, IL12RB1, AP2A1, MAP2K2, BMPR1A, EPHA5, ENPP3, HTRA2, ALG8, ENOX2, CHMP4C, PTEN, CD86, CALR, CXCL12, IL2RB, PTPN1, BIRC2, CD4,
GNAZ, DNAJC19, FCN2, BTNL8, SYT6, ENG, AP4B1, HYAL2, CHUK, TGM3, HLA-F, PALM, MS4A1, FASN, MILR1, TNFRSF14, BORCS5, PTPN20, CCR2, OTULINL, AJAP1, CD59, LRP2, CD226, GNB3,
FCGRT, BECN1, CCR6, TFRC, CD1C, FCER2, GNG11, ITGA8, BCAM, PRLR, RPL27, CLEC4D, GRIA2, SLC22A11, KLRC2, GNAQ, SYAP1, FCRL4, CDK16, DNAJA3, BTN3A2, PTPN22, BTN2A1, CCRL2, SPPL2C,
GPIHBP1, HCK, SNAPIN, GNAT1, FCGR3B, KCNAB2, GNA13, TRADD, TGFBR2, MS4A2, AP2M1, CHRNB2, DIABLO, KLRC3, LCT, BORCS6, CXCR2, SLAMF1, CRLF2, DDI2, CD84, TNFRSF4, GFRA2, GNAI1, CD1E,
GRK2, CD24, HM13, CD274, CD69, HFE, CD3E, ALOX15, CD1B, CD163, HLA-DRB5, IL4R, IL12RB2, LDLRAP1, BORCS7, ADAM29, CLCN3, CD79B, CD80, GNAI2, IL6R, SLC38A1, RAET1E, ALG2, CD19,
TAS2R16, THADA, ALG9, FCRLB, ACKR3, HLA-A, ITGAD, ITGA1, MTSS1, AP2B1, IL9R, RPS26, IL11RA, ANK1, ACE, XCR1, SNX18, GNB1, F3, RASA3, CLEC2D, GFRA1, HHLA2, AP2S1, NHLRC1,
FKBP1A, LYN, NRAS, SELE, FRMD1, CA4, PNKD, GNA15, EPOR, RNF31, ALG3, GM2A, CLEC4C, IL31RA, IL7R, NCF1, LOC102723996, CACNB4, RPS29, TFR2, UBL4A, FGA, ALG10B, ACKR4, CXCR3,
TRAF5, ASGR1, MICB, FCRL6, B4GALT1, IGSF21, MYD88, GHR, HLA-DRB1, FCRL5, LEPROT, ABCC4, ITGA2, KLRC1, CSF2RA, MFAP3, GNB4, TNFRSF18, THY1, CLEC4F, OSMR, SLC7A5, IL21R, CD1D, ITGA4,
LILRB1, SLAMF7, LITAF, CD200R1, ALG14, NDUFAF5, INSR, TLR4, GNG2, EFCAB7, ALG6, RAB21, CCR8, NCAM1, EEF1A1, SLC4A3, PLG, PTPN3, FCRLA, HID1, PLAU, SEMA7A, KLRD1, TNF, MCF2L,
BORCS8, ALG12, FCN3, IL5RA, EEF1A2, CD22, BTN3A3, CEACAM21, PLAUR, SPPL2B, CTLA4, MUC16, SPPL2A, GFRA3, CLEC4E, ERMAP, ITGB2, ATP1B2, PPP1R9B, FCER1A, SLC2A4, CD8A, BDH1, LIFR, PKP4,
SPTB, ITGAE, CHMP4B, SAMD10, GNB5, ADAM21, CHRNA4, CLEC10A, GNG5, LRRK2, CLEC4A, COLEC10, GPC4, BTNL9, IL13RA1, NLRP10, GNA11, IL13RA2, JAK1, STAC3, LOC124905743, GNG13, SPPL3, CXCR1, ABCB1,
FCGR1A, FGG, CCR9, GNG14, LY9, ITGAX, PDCD1, FZR1, FOLR3, CNOT6, MOG, TRAF3, DNAJB2, SELL, GNAT3, LRRC32, CRLF1, BTN3A1, ALG13, GNGT1, RGS1, PTPRC, TRAF3IP2, PRKD2, LRRC24,
IL23R, CLEC4M, FGB, VTCN1, THBS1, BTNL3, ITGA9, TIRAP, CXCR5, PTP4A1, IQGAP1, FCGR2B, SELENOP, EMCN, CNTFR, KLRK1, ITGA2B, LDLR, TLR8, ADAM9, ITGA3, BTN1A1, COA8, RTN4RL2, IL6ST,
FERMT2, BCAP31, HLA-DQA2, AP2A2, FARP1, ITGAV, PRND, FCGR2A, SCUBE1, GNAL, IL27RA, SHROOM4, ITGA5, CD34, GP2, LY75-CD302, RASGRP4, HLA-DQA1, FER, CD248, RAET1L, NRCAM, CD163L1, CD3D, FAM110A,
DNAJA1, TMEM123, GNG4, CD27, HLA-DPA1, CUBN, DLG1, CD79A, PTPN4, GNAI3, KLRC4, FOLR2, DSG1, CANX, TANK, PECAM1, P4HB, MTSS2, ITGA7, COLEC11, PDCD1LG2, GMNN, SAMD12, KCNIP1, TARP,
EFNA5, SLAMF9, CD74, IZUMO1R, CLEC6A, SPTA1, GNG3, ALG5, IKBKB, MIEN1, CDIP1, PLET1, MCAM, STAB2, ULBP2, TGFBR3, LILRB4, RAET1G, LITAFD, MICALL1, MPL, ADGRA3, SLAMF6, ENPEP, CYTH1,
RACGAP1, GNG8, CLEC1B, ADAM30, RGS2, MBL2, ANTXR1, CD200R1L, ESYT3, EPN3, CD28, ITGA10, CD209, SERPINA5, PRMT8, ULBP3, CLEC14A, CFP, EBI3, NDUFAB1, ASGR2, CX3CR1, PTPN7, NPHS2, CD207,
JUP, ULBP1, CD33, RASAL3, FCRL3, GNA12, JAK3, GNB2, HLA-G, HLA-DQB2, AMOT, ITGAM, TAPBP, GNGT2, GNG10, PCSK9, TH, ITPR3, CSF2RB, ALG1, ADAM20, CLEC4G, ITGA6, CXCR4, HLA-DRB3,
ECE1, PLEKHA4, CXCR6, S100A6, FADD, HLA-C, AZGP1, GFRA4, ITGAL, GNG12, STAC, FCER1G, HSPA8, CD276, RGS8, CLEC12B, RHOA, GNA14, RTN4R, GNG7, RAB5A, CD2, AKAP5, CCR1, IL2RG,
BTN2A2, CLEC17A, ICOSLG, MUC17, GNAO1, BLOC1S2, OSBPL2, ATP6AP2, TRAF6, CHADL, CCR7, MYH9, HLA-DRA, RTBDN, CD40, KCNAB1, CARMIL2, MYZAP, HLA-B, ESYT2, CHMP7, CSF3R, ABCG2, CCR3, GNAS,
PKHD1, IL12B
